GO term: dopaminergic synapse
Species: Macaca mulatta
Database: Gene Ontology annotations
Description: A synapse that uses dopamine as a neurotransmitter.
Identifier: GO:0098691
Parent terms: is a synapse
Aspect: cellular component
Evidence codes: IEA electronic annotation

Genes annotated directly: is active in, IEA (11):
- CHRNA5 (cholinergic receptor nicotinic alpha 5 subunit)
- ATG7 (autophagy related 7)
- FLOT1 (flotillin 1)
- DRD2 (dopamine receptor D2)
- PRKN (parkin RBR E3 ubiquitin protein ligase)
- SYT11 (synaptotagmin 11)
- SV2C (synaptic vesicle glycoprotein 2C)
- SLC18A2 (solute carrier family 18 member A2)
- ADRA2A (adrenoceptor alpha 2A)
- RAB3B (RAB3B, member RAS oncogene family)
- NLGN2 (neuroligin 2)
